Organism: Homo sapiens
Source: miEAA, NPInter mature

microRNAs (5):
hsa-miR-136-3p hsa-miR-1915-3p hsa-miR-2113 hsa-miR-218-1-3p hsa-miR-671-3p

microRNA set: TMEM151A
